Organism: Rattus norvegicus
Source: miEAA, GO Annotations indirect mature

microRNAs (5):
- rno-miR-181a-5p
- rno-miR-30a-5p
- rno-miR-30b-5p
- rno-miR-30c-5p
- rno-miR-34a-5p

microRNA set: regulation of intracellular pH (GO:0051453)
